famotidine
Homo sapiens, DSigDB

Evidence: approved drug, PubChem bioassay activity

Targets (8):
- ABCB6 (ATP binding cassette subfamily B member 6 (LAN blood group))
- HRH2 (histamine receptor H2): IC50 0.042 uM
- NCOA1 (nuclear receptor coactivator 1)
- PPARG (peroxisome proliferator activated receptor gamma)
- SLC22A2 (solute carrier family 22 member 2): IC50 36.1 uM
- SLC22A3 (solute carrier family 22 member 3): IC50 10.7 uM
- SLC47A1 (solute carrier family 47 member 1): IC50 0.76 uM
- SLC47A2 (solute carrier family 47 member 2): IC50 36.2 uM
